Disease: Glycogen Storage Disease IIIB
Species: Rattus norvegicus
Database: Rat Genome Database disease ontology annotations
Identifier: DOID:9004482
Synonyms: Glycogen Storage Disease, Type IIIb; GSD IIIB
Parent terms: is a glycogen storage disease III
Evidence codes: ISO sequence orthology

Genes annotated directly (1):
- Agl (amylo-alpha-1,6-glucosidase and 4-alpha-glucanotransferase): ISO from ClinVar; ISO PMID:8755644
